Organism: Macaca mulatta
Source: Gene Ontology annotations
Aspect: molecular function
Evidence codes: IEA electronic annotation

Genes annotated directly (1):
- GM2A (ganglioside GM2 activator): enables, IEA

GO term: lipid chaperone activity
Binding to a lipid and delivering it to an acceptor protein, including enzymes, nuclear receptors, and other lipid-binding proteins. The lipid may be presented while bound to the chaperone for enzymatic modification or signaling, or fully transferred to the acceptor protein.
Identifier: GO:7770043
Parent terms: is a lipid carrier activity
